Gene set: RPA135
Species: Saccharomyces cerevisiae
Database: YeastEnrichr library PPI Hubs BioGRID 2018
Set type: interaction partners of the named gene

Genes (151):
AHA1 APL2 BFR2 BRE5 BRX1 BUD27 CBF5 CDC14 CDC19 CHK1 CKA1 CLB3 DBP3 DED1 DHH1 DOA1 DRS1 DSN1 EBP2 ECM29 ENP2 ERB1 FIN1 FMP48 FPR3
FPR4 GCD11 GCD14 GCD6 GCD7 GFA1 GUS1 HAS1 HHF1 HHF2 HHT1 HHT2 HMO1 HSP104 HSP42 HSP82 HTA2 HTB2 ISW1 KRE33 KRI1 KSS1 LAS1 LGE1 LSM5
MAK21 MEC1 MET10 MMS22 MRD1 MSN5 NET1 NHP2 NHP6A NHP6B NIP7 NOC3 NOP1 NOP10 NOP14 NOP2 NOP4 NOP56 NOP58 NOP6 NOP7 NPA3 NSR1 PAT1 PHO4
PMP1 POR1 PPH22 PRP43 PSA1 PSR2 PWP1 RAD51 RBS1 RCK1 RDH54 RIX7 RPA12 RPA135 RPA14 RPA190 RPA34 RPA43 RPA49 RPB10 RPB3 RPB5 RPB8 RPC10 RPC19
RPC34 RPC40 RPC82 RPL15A RPL15B RPL16A RPL18A RPL18B RPN1 RPN10 RPN11 RPO26 RPS6B RPT5 RRN3 RRP45 RRP5 RRS1 RVB1 RVB2 SAM1 SAN1 SAS10 SBP1 SIR2
SNU13 SPC24 SPT4 SPT5 SSA1 SSA2 SSB1 SSB2 SUP45 TIF4631 TIF6 TMA46 TOM1 TRM112 TRP3 TUB2 UBC9 ULP2 URA2 UTP14 VAM6 VHS1 VID24 YHB1 YNK1
YTA7
